Organism: Mus musculus
Source: Gene Ontology annotations
Aspect: molecular function
Evidence codes: IBA biological aspect of ancestor; IDA direct assay; IPI physical interaction; ISO sequence orthology; ISS sequence or structural similarity

Genes annotated directly (15):
- Syt1 (synaptotagmin I): enables, IDA (occurs in brain) PMID:18703708; ISS (occurs in brain; part of cellular response to calcium ion); ISO
- Prrt2 (proline-rich transmembrane protein 2): enables, IDA PMID:29056747
- Stxbp2 (syntaxin binding protein 2): enables, IPI with Stx1a (has input Stx1a) PMID:7890599; IBA; ISO
- Snap25 (synaptosomal-associated protein 25): enables, IDA (occurs in brain) PMID:18703708; IBA; ISO; ISO PMID:7553862
- Nsf (N-ethylmaleimide sensitive fusion protein): enables, IDA (occurs in brain) PMID:21307259
- Syp (synaptophysin): enables, ISO PMID:7553862
- Vamp2 (vesicle-associated membrane protein 2): enables, IDA (occurs in brain) PMID:18703708; IBA; ISO; ISO PMID:7553862
- Unc13b (unc-13 homolog B): enables, IBA; ISO
- Stxbp1 (syntaxin binding protein 1): enables, IDA (occurs in brain) PMID:18703708; IPI with Stx1a (has input Stx1a) PMID:7890599; IBA; ISO; 1 more
- Unc13c (unc-13 homolog C): enables, IBA; ISO
- Cplx1 (complexin 1): enables, ISO PMID:7553862
- Cplx2 (complexin 2): enables, ISO PMID:7553862
- Stxbp5 (syntaxin binding protein 5 (tomosyn)): enables, IPI with Stx1a (has input Stx1a) PMID:12832401; IDA PMID:16787939; ISO
- Stxbp3 (syntaxin binding protein 3): enables, IBA; ISO
- Unc13a (unc-13 homolog A): enables, ISS; IBA; ISO

Genes annotated directly: enables, ISO (8):
Lrrk2, Slc6a4, Myo5a, Septin5, Syt4, Rnf40, Dapk1, Vamp3

GO term: syntaxin-1 binding
Binding to a syntaxin-1 SNAP receptor.
Identifier: GO:0017075
Parent terms: is a syntaxin binding
